late embryonic arrest WBPhenotype:0000779
Caenorhabditis elegans, WormEnrichr library RNAi Phenotypes WormBase 2018

Set type: genes associated with a phenotype

Genes (71):
abtm-1, apg-1, C36B1.14, cdc-5L, cdk-9, cdt-1, cir-1, crn-1, eif-2alpha, eif-4A3, ekl-4, F31C3.6, F33D11.10, fzr-1, hlh-2, hmg-3, hmg-4, hmp-2, htz-1, hut-1, imb-3, ints-1, ints-4, ints-8, let-49,
let-502, let-504, let-526, lsy-22, mag-1, med-1, med-2, mek-2, mex-3, mfap-1, mog-7, pid-3, pop-1, pqn-83, pqn-96, prp-17, prp-31, prp-4, psf-2, psf-3, ptr-2, rba-1, rbpl-1, rpb-3, rpb-7,
sca-1, set-23, skr-1, skr-10, skr-7, skr-8, skr-9, smo-1, spt-16, srd-42, srz-4, ssl-1, syf-1, sys-1, taf-1, taf-5, teg-4, tlf-1, vab-10, Y54E10BL.1, Y54E10BR.2
